PRDM5
Homo sapiens, Harmonizome dataset ChEA Transcription Factor Targets

PR domain containing 5. The protein encoded by this gene is a transcription factor of the PR-domain protein family. It contains a PR-domain and multiple zinc finger motifs. Transcription factors of the PR-domain family are known to be involved in cell differentiation and tumorigenesis. [provided by RefSeq, Jul 2008] (NCBI Entrez Gene Database, 11107)

Link: http://www.ncbi.nlm.nih.gov/gene/11107
Set type: transcription factor
Association: target gene-transcription factor associations from low-throughput or high-throughput transcription factor functional studies
Measurement: association by data aggregation

Genes (1012):
PPWD1, CREB3, TMEM106B, CPA2, CCHCR1, GSN, UBAC1, ANKIB1, SH3GLB2, OGFRL1, MIR3610, SLC44A1, PXDC1, EGFR, PTPRK, ZFP41, PDE7A, VOPP1, CPQ, ILRUN, ARMCX6, SRRT, MRPL41, CKS2, MTCH1,
GAPVD1, ZFYVE16, TEX10, NUP153, ENTPD4, LCA5, PSMD5, LEMD2, RAB9A, FMC1, AKIRIN2, CEP43, GLDC, ADAM22, GRIPAP1, STAG2, LGSN, UBE2H, CFTR, PCMTD1, RBBP7, ADAP1, SAPCD2, KCTD7, ZSCAN12P1,
ANKRA2, CHRAC1, RAC1, ENY2, SMIM19, TBL1X, TFE3, SHPRH, NIPSNAP3A, NONO, CAV2, ARID1B, PON2, ARHGEF10, CDK5, TFEC, CNKSR3, EGFL7, UBAP2, BRD10, ANKS6, SGK1, ZNF318, ELK1, REPS1,
RINT1, FDFT1, TES, TMEM248, PTK2, AK3, AKAP17A, SLC25A13, SH3BGRL, CYP2W1, RAD23B, GK, POLB, KRIT1, AGR3, SNX10, CENPQ, GNB2, UBR5, IARS1, CHD7, SKIC2, R3HCC1, RNF216P1, PRSS35,
SMAP1, PPP6C, CTSL, SNTB1, PABIR2, MRPL15, MAGT1, TMEM139, GDI1, PON3, PEX1, ASB6, TRIM26, UTRN, AIG1, PSD3, ZSCAN31, QSOX2, F2RL1, IFRD1, ORC3, TBC1D13, TGFBR1, XPA, PPP1R16A,
SLC25A5, INTS8, ZNF449, CYC1, DDC, OGDH, WASL, SLC1A1, CAPZA2, NOTCH1, PUDP, TAFAZZIN, PRKDC, ZBTB33, NSMAF, YKT6, ZNG1C, ZNF165, BAK1, PODXL, GPRASP3, EPDR1, PEG10, CDCA2, KBTBD2,
HSPA5, PDCD2, TRAPPC13, SUGCT, ING3, HOOK3, AP3B1, RS1, ERBIN, PTPN12, GOLGA1, DGAT1, FHIP2B, RIPK2, WNK2, PIM1, POM121, GLO1, AIFM1, INVS, MED30, YIPF3, PPP1R9A, TCEAL1, GOLGA2,
LATS1, MIR4647, BCORL1, TSC22D4, PHF2, XIAP, KCTD20, UTP14A, TMEM164, STAG3L4, TAF11, TEAD3, ZNHIT1, PDP1, SQLE, SET, C6orf62, ZNF92, PRDX4, SBDSP1, FAM220A, PBK, MPC1, RIC1, COPS6,
LTB, SLC35B3, ZDHHC4, SYNCRIP, AQP3, OGT, NAMPT, PHF14, ATXN1, MTUS1, ZNF12, MDC1, E2F3, INTS9, INTS10, AGGF1, RNF38, MECP2, CCNC, TBC1D22B, ZNF189, EIF3B, GMNN, SAYSD1, HIBADH,
PIGA, PARP12, POR, SIGMAR1, NDUFB11, EXOC4, VARS1, SNX30, NUS1, POMT1, SETX, KLHDC10, SERPINB6, HCFC1, BLTP3A, MAF1, RRM2B, RARS2, PGM3, ARFGEF1, DNAJA1, SUMF2, ELL2, CSNK2B, RGN,
IGF2BP3, ASAH1, CCND3, CLIP2, PAK1IP1, DAXX, AFDN, CD164, PPP1R11, SORBS3, GRHPR, SNX16, RWDD2A, PMS2CL, GNA12, SLC29A4, GUSB, NSMF, CDC37L1, GRINA, FLOT1, EFR3A, RIOK2, CASP2, MOSPD2,
SCML4, ZFAND3, STK38, PRKAG2, MOSPD1, RAD17, SMO, PHF1, CLTA, APOO, VARS2, ZNF251, RECQL4, H3C7, RNF128, GCNT2, URM1, CYREN, SCML2, ZMYM3, TUBB, GTPBP2, CREB3L2, TOR1A, ARF5,
MAP7D2, UBL4A, B4GALT1, MAPK13, DDX3X, GALT, CDK16, PRP4K, ORC5, CUL1, FASTKD3, CDK7, DNAJB9, CLTRN, RXRA, RNF146, LSM1, STK17A, FLNC, GOLGA7, ABCF1, CYRIB, BAZ1B, SENP6, TMEM200A,
SKAP2, LANCL2, PDZD11, RGS3, WTAP, GYG2, MAGED2, PPP1R10, SCRN1, UPRT, DMTF1, SEMA3C, CDKL5, MCCC2, STAG3L1, NIPSNAP2, ZKSCAN5, MLN, VKORC1L1, LAMTOR4, NPR2, AMOT, TCF19, ASF1A, CRPPA,
LY6S-AS1, SLC35A2, RMND1, SMURF1, HBS1L, GATA4, TOPORS, RPS6KA6, TRIM56, H2BC17, ARMCX3, MOCS1, CUL4B, MED22, SRPK2, ARSB, KAT6A, BCOR, PDGFA, AGPAT1, TAB2, BRCC3, BCL7B, UHRF2, QKI,
CUX1, TRA2A, RNF32-DT, ASH2L, DPY19L4, ALDH5A1, PIGO, SLC39A7, TYW1, UBQLN1, UAP1L1, DEK, TRAM1, GTF3C4, BRD9, ORM1, LNPEP, POT1, BRD3, SCML1, NSMCE2, NCOA7, AKAP9, ARMC10, RAP2C,
POMZP3, CDK13, TMEM245, CDC14B, FASTKD4, STAU2, NUP214, GJB1, C8orf33, BUD31, PBX3, ANP32B, OXR1, SNX3, MRS2, TAB3, KLHL13, EEIG1, TPST1, KMT2C, DUSP9, SPTAN1, HTATSF1, NOX1, FOCAD,
FAM131B, CHLSN, SRSF3, ZNF75D, ZNF169, SLC35D2, HYCC1, IGBP1, ZNF76, FOXO3, GARS1, PPP1R14C, DOLPP1, SH3BGRL2, ACO1, OSGIN2, NEU1, TBP, ERCC6L2, ARAF, KLHL15, BCAP31, PTK7, BDP1, VDAC3,
HSD17B8, TPRN, APTX, OSTM1, TBPL1, THAP1, VPS41, FAM120A, POLD2, FAM3A, DDAH2, ALDH1A1, ISCA1, TSC1, ZNF138, PSPH, MORC4, MOGAT3, TMEM14A, MRM2, TSR2, HEPH, PMPCA, TRAM2, PCMT1,
NXT2, SMC2, PHF19, E2F5, ADGRG6, TSPAN13, POLR2J2, DHX16, CA2, RHOBTB2, CEP57L1, IRAK1, SBDS, FUBP3, FUNDC2, ZBTB34, ZNF655, ZYX, TBCA, CITED2, TXLNG, STK26, XPO7, TNS3, SKIC3,
MTRF1L, RIPK1, PRXL2C, TBC1D7, RIDA, TMEM38B, HBP1, PHF8, DOLK, MCM7, CBLL1, CLDN15, DCDC2, BTN2A1, RAB41, PTP4A1, QNG1, TP53INP1, MED14, POC5, DENND1A, ZC3H3, SARAF, ENDOG, KIF4A,
ZNF107, C6orf89, PRRG1, GCC1, CD99P1, CARNMT1, SLC33A2, DPP7, CASK, CLCN5, CCZ1B, SSR4, LONRF1, FBXW2, CIZ1, AOPEP, ASPH, ANLN, TMEM185A, RNF19A, ERLIN2, KLHL9, MAPKAP1, MARCKS, MKRN1,
ERAP1, FLNA, PTGR1, ERI1, AARS2, TAF2, TCEA1, TM2D2, CUL7, RAB23, MAD2L1BP, CD99L2, CPVL, SREK1IP1, MIR4639, NAT1, CUTA, TTYH3, UBA1, BPHL, GPC3, HDAC6, PPP2R5D, RMDN1, TACC1,
PHF6, MET, CTPS2, VPS52, TULP4, GFM2, ECI2, UGCG, MIR4667, RHEB, CA13, SLC25A6, BCLAF3, CCDC25, DCAF12, PSMC2, ZNF777, DBF4, SMIM10L2A, PBDC1, RNGTT, SDHAF3, FGD3, NDUFB9, SSNA1,
LACTB2, AZIN1, NOL6, TMEM14B, LOC100506990, PCM1, ARRDC1-AS1, PTDSS1, HMGN3, NFIL3, USP42, PRAG1, VCP, FAM91A1, FUCA2, LOC730101, CDK5RAP2, MID1IP1, STMP1, PRKAR1B, NR2F1, NUP205, TPD52L1, RXRB, CKMT2,
SSBP1, WIPI2, GNL3L, DDR1, MRPL32, ELP1, PIWIL2, COBL, BPGM, RNF216, SAMD5, RANBP9, KIF12, SPIN1, BEX3, ASAP1, ANKMY2, ATP6V1H, CAP2, HOMER1, ZCCHC9, IBTK, RABGAP1, MFHAS1, FKBP14,
RNF139, AGFG2, LYRM4, TJP2, GLUD2, HMGB3, ZSCAN26, RTL8A, PHTF2, MLLT3, PDIA4, IMPA1, TBC1D31, DDX56, TENT4A, ARSL, SLC52A2, UBAP1, ELP3, JADE3, SLC9A6, SNORA9, GPR107, ZNF510, PLEC,
MMUT, HOXA3, MED20, HEPACAM2, CHCHD2, ZNF451, KIAA1549, FAM50A, SMS, CLIC1, ZFAND1, ATG4A, CNOT7, ST7, SERPINB1, KANK1, CD2AP, ATP6V1G1, AVL9, KLHL7, POLR2K, LAS1L, CLDN23, EPHB4, CYP51A1,
FNBP1, RAPGEF1, CYB5R4, VAV2, RRAGA, NELFB, KDM5C, RHOBTB3, DDHD2, LMTK2, IQGAP2, PRRC2B, RLIM, HCCS, TCP1, CDK6, MOSPD3, SLC39A14, ASS1, AIMP2, MSL3, EBP, MAP3K7, TSPYL1, BRD2,
MELK, PHACTR2, ESCO2, HINT2, FOXQ1, GET4, MEST, PMS2, CHM, SRPK1, AGTPBP1, RPS6KA3, MAGED1, FAM3C, TLN1, ELF4, TSPYL4, TRMT10B, RNF20, CDK19, SEC61B, LRP11, MARVELD2, DHFR, PRR3,
SECISBP2, DMD, GCLC, ENTR1, RBM48, TSPAN6, ZP3, DSP, USP9X, SLC25A32, KCNK5, RREB1, TMEM64, SLC25A43, SDC2, CRAT, ATP6AP2, ELOC, ZFAND5, TENT2, STOML2, MCPH1, CPNE3, TRAF2, KDM4C,
BRPF3, RHBDD2, WWC3, HUWE1, PNPLA4, FAM8A1, RWDD1, SLC2A8, LUC7L2, YWHAG, TCEAL9, UBE3C, DLG3, OFD1, ASCC3, GSTA1, PPIL1, ZNF395, PGRMC1, MRPS10, DCTN3, CENPH, ARHGEF39, PTPA, SNX14,
UNC13B, NSUN2, DMTN, MAL2, ATP11C, ATG5, COPS5, INIP, SESN1, FMR1, TMEM170B, DNAAF5, TPMT, GTF2I, PNPLA8, EZH2, MAP7, BCLAF1, CXorf38, KMT2E, GALNT11, HDDC2, ABL1, IKBKG, SLC25A51,
RALGPS1, ZC3HAV1, STARD3NL, TRIM32, PPP2R2A, TXN, COL12A1, ODF2, ARRDC3, RBM33, RBM18, ASB9, TMLHE, RCC1L, MBNL3, DTNBP1, EIF2AK1, TNFAIP3, STYXL1, FNTA, TERF1, ANXA2P2, GUSBP3, EHMT2, TNFRSF10B,
SP8, TECPR1, MIR30B, HINT3, DBNL, VTA1, LHFPL2, LMBRD1, OCLN, GGCT, RBM3, EIF4H, TENT5A, RC3H2, REV3L, CACFD1, CCZ1, MYORG, FOXP4, MIR4469, VIRMA, CD99, TRIM23, SEC16A, LOC493754,
KLC4, REXO4, LYPLA1, STK31, RBM10, GTF2IRD1, MRPL13, LEPROTL1, HOXA2, SCAF8, ZNF7, MIOS, MAGIX, SLC4A2, ZNF800, TPK1, ATP6V1C1, TAX1BP1, ZSCAN25, MAPK14, SUN1, TMEM68, GINM1, SLC12A9, NT5C3A,
MIR4767, RABGEF1, CILK1, NRARP, PIP5K1B, TRIM38, STXBP5, DCPH1, C9orf40, HFE, HIPK2, XRCC4, NSD3, PGK2, TAF9, PHKA2, MVB12B, THOC2, UBR2, SIRT5, RRAGB, ATRX, AKAP7, KIAA1586, BAG4,
ATP6AP1, MSANTD3-TMEFF1, DAPK1, ABCB1, PAXIP1, GSTA2, ZSCAN9, THAP5, NBN, ZNF711, CAMSAP1, MAD1L1, ENC1, PPP1R18, BZW2, ZFX, POLA1, STAG3L2, CTSB, ALG2, TMOD1, GPSM1, H4C5, HOXA1, KCTD9,
UBE2A, PPP2CB, C6orf136, CCAR2, TOR1B, ZC3HAV1L, ARPC5L, MEPCE, EHMT1, JRK, DSCC1, ATP6V0E2, ITPR3, SYBU, TRIM14, TAPBP, NDUFB6, ATP6V1B2, EZR, SGCE, EDN1, HCG18, DHRSX, TMEM14C, PMS2P1,
ZKSCAN1, SLC30A5, POMK, HDAC8, FASTK, PUF60, AUTS2, VEGFA, CNOT4, ZNF322, WRNIP1, GGH, NCOA2, TSPYL2, REPIN1, FAM199X, MMS22L, GRHL2, PSMD10, BRAF, ESRP1, MAST4, TMEM242, TCEAL4, EXTL3,
SHROOM2, CENPK, CCT6A3P, YTHDF3, SMN2, TTK, BAG2, PLS3, CCDC126, TRIM24, RFC2, RASA1
